Disease: Diastrophic dysplasia
Species: Homo sapiens
Database: Orphanet rare diseases and associated genes
Description: A rare osteochondrodysplasia characterized by shortened limbs, normal sized head, short stature with short extremities (final adult height is 120cm +/- 20cm), spinal deformities and joint malformations leading to multiple joint contractures (principally involving the shoulders, elbows, interphalangeal joints and hips). The name indicates the ''twisted'' appearance of the spine and limbs in severe forms that is peculiar of this condition.
Identifier: ORPHA:628
Parent terms: is a Primary bone dysplasia with micromelia; is a Sulfation-related bone disorder

Associated genes (1):
- SLC26A2 (solute carrier family 26 member 2): disease-causing germline mutation(s) (loss of function), PMID:20301524
